Set: PMC5697340 F1
Species: Homo sapiens
Database: Enrichr library PFOCR Pathways 2023
Study: PMC5697340
Set type: genes read from a pathway figure of a published paper
Resource: https://pfocr.wikipathways.org/

Genes (11):
IL2RA ZBTB16 IL22B TOX EOMES TCF7 CXCR6 GATA3 ID2 NFIL3 IL22
